GABA(A) receptor rho1 (GABRR1)
Therapeutic Target Database, literature-reported target

Gene: GABRR1
Synonyms: Gamma-aminobutyric acid receptor subunit rho-1; GABA(C) receptor1; GABA(A) receptor subunit rho-1
Function: GABA, the major inhibitory neurotransmitter in the vertebrate brain, mediates neuronal inhibition by binding to the GABA/benzodiazepine receptor and opening an integral chloride channel. Rho-1 GABA receptor could play a role in retinal neurotransmission.

Drugs by highest clinical status
Investigative: CACA (agonist); trans-3-ACPBPA (antagonist); cis-3-ACPBPA (antagonist); 5-Me-IAA (agonist); aza-THIP (antagonist); TPMPA (antagonist); (+/-)-cis-2-CAMP (agonist); piperidine-4-sulphonic acid (antagonist); isonipecotic acid (antagonist); TBPS (blocker (channel blocker))
